GAF domain binding
Rattus norvegicus, Gene Ontology annotations

Binding to a GAF protein domain.

Identifier: GO:0036004
Parent terms: is a protein domain specific binding
Aspect: molecular function
Evidence codes: ISO sequence orthology

Genes annotated directly (2):
- Aip (AHR interacting HSP90 co-chaperone): enables, ISO
- Pde2a (phosphodiesterase 2A): enables, ISO
